GO term: regulation of prostaglandin biosynthetic process
Species: Homo sapiens
Database: Gene Ontology annotations
Description: Any process that modulates the frequency, rate or extent of the chemical reactions and pathways resulting in the formation of prostaglandin.
Identifier: GO:0031392
Synonyms: regulation of prostaglandin anabolism; regulation of prostaglandin biosynthesis; regulation of prostaglandin formation; regulation of prostaglandin synthesis
Parent terms: is a regulation of unsaturated fatty acid biosynthetic process
Regulates: regulates prostaglandin biosynthetic process
Child terms with annotated genes: negative regulation of prostaglandin biosynthetic process (5); positive regulation of prostaglandin biosynthetic process (9)
Aspect: biological process
Evidence codes: IEA electronic annotation

Genes annotated directly (1):
- FABP5 (fatty acid binding protein 5): involved in, IEA

Further genes annotated to more specific terms (14):
AVP, AVPR1A, CD74, EDN1, EDN2, IL1B, MIR132, MIR204, MIR766, PIBF1, PLA2G3, PLAA, PTGS2, SIRT1
